# negative regulation of neurotransmitter secretion

Organism: Canis lupus familiaris
Source: Gene Ontology annotations
Aspect: biological process
Evidence codes: IEA electronic annotation

Any process that stops, prevents, or reduces the frequency, rate or extent of the regulated release of a neurotransmitter.

Genes annotated directly (1):
- PNKD (PNKD metallo-beta-lactamase domain containing): involved in, IEA

Further genes annotated to more specific terms (1):
- PRKN (parkin RBR E3 ubiquitin protein ligase)

Identifier: GO:0046929
Synonyms: down regulation of neurotransmitter secretion; down-regulation of neurotransmitter secretion; downregulation of neurotransmitter secretion
Parent terms: is a regulation of neurotransmitter secretion; is a negative regulation of neurotransmitter transport; is a negative regulation of secretion by cell
Regulates: negatively regulates neurotransmitter secretion
Child terms with annotated genes: negative regulation of spontaneous neurotransmitter secretion (1)
